GLCCI1 (Homo sapiens): relations recorded in curated interaction databases

GLCCI1 interacts with CHEK1 (BioGRID) [PMID 36736316]; CUL3 (BioGRID) [PMID 35563538]; DCAF7 (IntAct/BioGRID) [PMID 27173435]; DYNLL1 (IntAct/BioGRID) [PMID 20360068, 26496610, 33961781, 35271311]; DYNLL2 (BioGRID) [PMID 33961781, 35271311]; DYRK1A (IntAct/BioGRID) [PMID 23602568, 26949739, 30773093, 30979931, 31024071]; DYRK1B (IntAct/BioGRID) [PMID 23602568, 32707033]; ERICH6 (IntAct/BioGRID) [PMID 28514442]; HECW2 (BioGRID) [PMID 24163370]; RIGI (BioGRID) [PMID 32513696]; S100A2 (BioGRID) [PMID 33961781]; SLC23A2 (BioGRID) [PMID 35271311]; TP53 (BioGRID) [PMID 32807901]; TRIM41 (IntAct/BioGRID) [PMID 28514442]; VPS28 (HPRD) [PMID 11591653]; XPO1 (BioGRID) [PMID 26673895]; YWHAB (IntAct/BioGRID) [PMID 28514442, 33961781, 35271311]; YWHAE (BioGRID) [PMID 35271311]; YWHAG (IntAct/BioGRID) [PMID 28514442, 33961781, 35271311, 36931259]; YWHAH (IntAct/BioGRID) [PMID 28514442, 33961781, 36931259]; YWHAQ (IntAct/BioGRID) [PMID 28514442, 33961781, 36931259]; YWHAZ (BioGRID) [PMID 35271311]; ZAR1L (BioGRID) [PMID 33961781].